MPO Gene-Phenotype Associations
Organism: Mus musculus (genes given as human orthologs)
Source: Harmonizome
observed phenotypes of transgenic mice collected from mouse phenotyping studies

GJA1, RUNX2, SC5D, WDR19 (interparietal bone hypoplasia; underdevelopment or reduced size, usually due to a reduced number of cells, in the bone of the cranium that lies above and anterior to the occipital bone in some mammals (Mammalian Phenotype Ontology, MP_0004385))
BACH2 (increased klrg1+ cd4 alpha beta t cell number; increase in the number of CD4+ alpha beta T cells that express KLRG1, a marker of effector/memory and regulatory T cells (Mammalian Phenotype Ontology, MP_0013157))
TGFB2 (absent interdental cells; absence of the long, spindle-shaped cells arranged in parallel rows, oriented with their vertical axis perpendicular to the luminal surface of the spiral limbus; they secrete potassium ions into the endolymph and secrete the tectorial membrane (Mammalian Phenotype Ontology, MP_0004483))
DSG3 (mouth mucosal ulcer; lesions through the mucous membrane of the mouth, usually associated with loss of tissue (Mammalian Phenotype Ontology, MP_0003747))
COL1A1, HR, PARP1, PINX1, TBK1 (skin hyperplasia; overdevelopment or increased size, usually due an increased number of cells in the skin; usually results in thick skin (Mammalian Phenotype Ontology, MP_0001214))
BCL2L2, CDK4, GNRH1, LHCGR (absent leydig cells; lack of the interstitial cells of the seminiferous tubules that secrete testosterone (Mammalian Phenotype Ontology, MP_0002785))
GNRH1 (short metestrus; decrease in the length of the metestrous phase of the estrous cycle in female animals (Mammalian Phenotype Ontology, MP_0009047))
BDNF, NTRK2 (abnormal cochlear ohc afferent innervation pattern; any changes in the morphology, placement or number of afferent terminals and/or their synapses in the cochlear OHC region (Mammalian Phenotype Ontology, MP_0004747))
IL2, IL2RB, LAT (increased susceptibility to autoimmune hemolytic anemia; greater likelihood that an organism will develop an abnormality of the immune system that destroys red blood cells (hemolysis) prematurely (Mammalian Phenotype Ontology, MP_0004827))
BPNT1, OSBPL8 (abnormal circulating apolipoprotein e level; anomaly in the amount in the blood of a protein that is frequently a component of a VLDL, HDL, and chylomicron complexes, and functions in cholesterol transport (Mammalian Phenotype Ontology, MP_0010333))
BTLA, CD5, DTX1, RNF128 (abnormal t cell anergy; any anomaly in the process contributing to anergy in T cells, a state of functional inactivation which is part of T cell tolerance induction (Mammalian Phenotype Ontology, MP_0008747))
ADH1C, ADH7 (abnormal ethanol metabolism; altered ability to metabolize the clear, colorless liquid that has formula C2H6O (Mammalian Phenotype Ontology, MP_0005443))
CBFB, IKBKG, MED1, MEIS1, MPL (absent megakaryocytes; absence of giant cells 50 to 100 micron in diameter, with a greatly lobulated nucleus, found in the bone marrow; mature blood platelets are released from its cytoplasm (Mammalian Phenotype Ontology, MP_0008253))
GAS1, TBX3 (thin apical ectodermal ridge; decrease in the thickness of the multilayered ectodermal region at the tip of a limb bud necessary for the proper development of the underlying mesenchyme (Mammalian Phenotype Ontology, MP_0001679))
NF2 (increased meningioma incidence; greater than the expected number of encapsulated neoplasms derived from the meninges, in a specific population in a given time period (Mammalian Phenotype Ontology, MP_0010311))
LOC102723475, NOX3 (absent vestibuloocular reflex; absence of nystagmus or deviation of the eyes in response to stimulation of the vestibular system (Mammalian Phenotype Ontology, MP_0004845))
CBY1 (increased lung tissue damping; increased value of the respiratory mechanical parameter (G) that is closely related to tissue resistance and reflects the energy dissipation in the lung tissues (Mammalian Phenotype Ontology, MP_0011047))
CRIM1, PXDN, TGFB2 (abnormal eye posterior chamber morphology; any structural anomaly of the ring-like space, filled with aqueous humor, between the iris/pupil anteriorly and the lens and ciliary body posteriorly (Mammalian Phenotype Ontology, MP_0005299))
SLC13A1, SLC26A1 (abnormal circulating sulfate level; altered concentration of sulfate in the blood (Mammalian Phenotype Ontology, MP_0002851))
EN2 (decreased colliculi size; smaller inferior and superior colliculus (Mammalian Phenotype Ontology, MP_0000900))
GPX1, GPX3, LRP2 (abnormal glutathione peroxidase activity; anomaly in the ability to catalyze the reaction: 2 glutathione + hydrogen peroxide = oxidized glutathione + 2 H2O (Mammalian Phenotype Ontology, MP_0011601))
PBX1, POU3F4, RPL38 (abnormal oval window morphology; any structural anomaly of the oval opening on the medial wall of the tympanic cavity leading into the vestibule, close to the foot of the stapes (Mammalian Phenotype Ontology, MP_0004479))
GLI2, PRRX1, SHOX2 (abnormal temporomandibular joint morphology; any structural anomaly of the synovial articulation between the head of the mandibular condoyloid process and the mandibular fossa and articular tubercle of the temporal bones (Mammalian Phenotype Ontology, MP_0011210))
AHI1, EN2, ZNF423 (abnormal cerebellar hemisphere morphology; any structural anomaly of the paired regions of the cerebellum that lie outside and lateral to the central vermis (Mammalian Phenotype Ontology, MP_0009959))
POU4F3 (abnormal vestibular hair cell development; atypical initial production, differentiation, migration or maturation of hair cells in the sensory epithelium of the maculae and cristae of the membranous labyrinth of the inner ear (Mammalian Phenotype Ontology, MP_0004588))
ERRFI1, KRAS (bronchiolar epithelial hyperplasia; increased size, often due to increased epithelial cell number, of the epithelial layer of the bronchioles (Mammalian Phenotype Ontology, MP_0010910))
HOXA1 (small superior glossopharyngeal ganglion; reduced size of the upper ganglion of the glossopharyngeal nerve located at the jugular foramen (Mammalian Phenotype Ontology, MP_0001098))
LEF1 (absent mesencephalic trigeminal nucleus; missing group of sensory neurons residing in a long, narrow plate in the midbrain; axons pass with the trigeminal nerve (Mammalian Phenotype Ontology, MP_0000908))
AMER1, FES, IGF2, IGF2R, PDPN (increased fetal weight; increase in the weight of a fetus compared to controls (sensu Mus: from E14 through birth) (Mammalian Phenotype Ontology, MP_0009432))
MMP20 (delaminated enamel; separation of the hard outer coating of the exposed portion of the tooth from the underlying hard tissue (Mammalian Phenotype Ontology, MP_0002648))
